Factor: HOXC8 (homeobox C8)
Species: Homo sapiens
Database: ChIP-Atlas target genes
Method: ChIP-seq peaks within 1 kb of the transcription start site, averaged over public experiments; at most 1,000 genes are listed

Genes ranked by mean peak score (35):
- MTRNR2L8 (MT-RNR2 like 8 (pseudogene))
- MTRNR2L2 (MT-RNR2 like 2 (pseudogene))
- RGPD2 (RANBP2 like and GRIP domain containing 2)
- RGPD1 (RANBP2 like and GRIP domain containing 1)
- MTRNR2L9 (MT-RNR2 like 9 (pseudogene))
- MTRNR2L10 (MT-RNR2 like 10 (pseudogene))
- PA2G4 (proliferation-associated 2G4)
- WDR74 (WD repeat domain 74)
- MTRNR2L6 (MT-RNR2 like 6 (pseudogene))
- CCDC97 (coiled-coil domain containing 97)
- NBPF1 (NBPF member 1)
- ZNG1F (Zn regulated GTPase metalloprotein activator 1F)
- ZNG1E (Zn regulated GTPase metalloprotein activator 1E)
- ZNG1C (Zn regulated GTPase metalloprotein activator 1C)
- ZC3H10 (zinc finger CCCH-type containing 10)
- GSTA4 (glutathione S-transferase alpha 4)
- MTRNR2L1 (MT-RNR2 like 1 (pseudogene))
- WDR4 (WDR4 tRNA N7-guanosine methyltransferase non-catalytic subunit)
- NUF2 (NUF2 component of NDC80 kinetochore complex)
- RBM14-RBM4 (RBM14-RBM4 readthrough)
- RBM14 (RNA binding motif protein 14)
- CCDC174 (coiled-coil domain containing 174)
- PRKAG1 (protein kinase AMP-activated non-catalytic subunit gamma 1)
- YEATS4 (YEATS domain containing 4)
- SUMF2 (sulfatase modifying factor 2)
- POLG2 (DNA polymerase gamma 2, accessory subunit)
- LARP1 (La ribonucleoprotein 1, translational regulator)
- KRABD2 (KRAB domain containing 2)
- ATP5MC2 (ATP synthase membrane subunit c locus 2)
- TSFM (Ts translation elongation factor, mitochondrial)
- RFX3 (regulatory factor X3)
- KDM3A (lysine demethylase 3A)
- CDH11 (cadherin 11)
- TBX5 (T-box transcription factor 5)
- EMB (embigin)
